Gene set: striated muscle cell differentiation
Species: Homo sapiens
Database: Harmonizome dataset GO Biological Process Annotations 2025
Description: The process in which a relatively unspecialized cell acquires specialized features of a striated muscle cell; striated muscle fibers are divided by transverse bands into striations, and cardiac and voluntary muscle are types of striated muscle. (Gene Ontology, GO_0051146)
Link: http://amigo.geneontology.org/amigo/term/GO:0051146
Set type: biological process
Association: gene-biological process associations from curated gene annotations
Measurement: association by literature curation

Genes (21):
AKAP13, ASB2, BMP2, CBY1, GREM1, KDM6B, LOC102724428, MEF2C, MESP1, MTLN, MYEF2, MYOCD, NRG1, PLD3, POPDC1, POPDC2, POPDC3, SDC1, SIRT6, SKI, SORT1
